Compound: Homogentisic acid
Species: Homo sapiens
Database: DSigDB
Evidence: text mining of abstracts

Genes named with it (2):
- HGD (homogentisate 1,2-dioxygenase): PMID 20154043, 21127875, 23430897, 21308630, 22482092, 21748407
- HPD (4-hydroxyphenylpyruvate dioxygenase): PMID 23950902, 22046314, 24794033, 21613226, 24816780, 24952314
